Organism: Homo sapiens
Source: DSigDB
Evidence: Therapeutic Target Database

Inhibitor (27):
- CD2 (CD2 molecule)
- NOS1 (nitric oxide synthase 1)
- CGA (glycoprotein hormones, alpha polypeptide)
- CD209 (CD209 molecule)
- CTSD (cathepsin D)
- DPP4 (dipeptidyl peptidase 4)
- SERPINC1 (serpin family C member 1)
- GLA (galactosidase alpha)
- RTN4R (reticulon 4 receptor)
- IL6ST (interleukin 6 cytokine family signal transducer)
- SERPIND1 (serpin family D member 1)
- LTF (lactotransferrin)
- BCHE (butyrylcholinesterase)
- RHO (rhodopsin)
- DNASE1 (deoxyribonuclease 1)
- PTGS1 (prostaglandin-endoperoxide synthase 1)
- CES1 (carboxylesterase 1)
- IGF1R (insulin like growth factor 1 receptor)
- FCER1A (Fc epsilon receptor Ia)
- IL6R (interleukin 6 receptor)
- FCER1G (Fc epsilon receptor Ig)
- LCT (lactase)
- LDLR (low density lipoprotein receptor)
- CTLA4 (cytotoxic T-lymphocyte associated protein 4)
- ADAM33 (ADAM metallopeptidase domain 33)
- APOH (apolipoprotein H)
- PLA2G1B (phospholipase A2 group IB)

Compound: alpha-D-Mannose
